Organism: Drosophila melanogaster
Source: Alliance of Genome Resources curated wild-type expression (part 2 of 2)
Further genes annotated only to more specific terms: 316

Genes expressed here, continued:
- kirre: (embryonic stage 11, in situ reporter) PMID:22306378
- Klc: (embryonic stage 13, RNA in situ); (embryonic stage 14, RNA in situ); 2 more
- klu: (wandering third instar larval stage, in situ reporter)
- kn: (embryonic stage 14, RNA in situ); (embryonic stage 15, RNA in situ); 2 more
- ko (knockout): (embryonic stage 16, RNA in situ); (embryonic stage 13, RNA in situ); 2 more
- kon: (embryonic stage 14, RNA in situ); (embryonic stage 13, RNA in situ); 2 more
- kri: (embryonic stage 16, RNA in situ); (embryonic stage 14, RNA in situ); 2 more
- KrT95D: (embryonic stage 13, RNA in situ); (embryonic stage 15, RNA in situ); 2 more
- l(1)G0004: (embryonic stage 13, RNA in situ); (embryonic stage 14, RNA in situ); 2 more
- l(2)00629: (wandering third instar larval stage, in situ reporter)
- l(2)04884: (embryonic stage, in situ reporter)
- l(2)09851: (embryonic stage 16, RNA in situ); (embryonic stage 14, RNA in situ); 2 more
- l(2)37Bb: (embryonic stage 13, RNA in situ); (embryonic stage 15, RNA in situ); 2 more
- l(2)efl: (embryonic stage 14, RNA in situ); (embryonic stage 15, RNA in situ); 2 more
- l(3)A6-3-56: (embryonic stage 15, in situ reporter)
- l(3)H94: (embryonic stage 16, in situ reporter) PMID:18817735
- l(3)j6B4: (wandering third instar larval stage, in situ reporter)
- l(3)neo38: (embryonic stage 13, RNA in situ); (embryonic stage 15, RNA in situ); 2 more
- Ldh: (embryonic stage 15, RNA in situ); (embryonic stage 16, RNA in situ); 3 more
- lectin-37Da (lectin-37Da): (larval stage, RT-PCR) PMID:16475980
- lectin-37Db: (larval stage, RT-PCR) PMID:16475980
- Lectin-galC1: (larval stage, RT-PCR) PMID:16475980
- lilli (lilliputian): (embryonic stage, in situ reporter)
- lin-28: (embryonic stage 14, RNA in situ); (embryonic stage 15, RNA in situ); 2 more
- Lip1: (embryonic stage 15, RNA in situ); (embryonic stage 13, RNA in situ); 2 more
- Liprin-alpha: (larval stage, RNA in situ) PMID:11931739
- Lipt1: (embryonic stage 15, RNA in situ); (embryonic stage 16, RNA in situ); 2 more
- lmd: (embryonic stage 15, RNA in situ); (embryonic stage 13, RNA in situ); 2 more
- Lmpt: (embryonic stage 14, RNA in situ); (embryonic stage 16, RNA in situ); 2 more
- lms: (embryonic stage 15, RNA in situ); (embryonic stage 13, RNA in situ); 2 more
- lncRNA:CR31781: (embryonic stage 15, RNA in situ); (embryonic stage 13, RNA in situ); 2 more
- lola: (embryonic stage, protein expression) PMID:8050351; (embryonic stage, immunohistochemistry) PMID:8050351
- LSm-4: (embryonic stage 14, RNA in situ); (embryonic stage 16, RNA in situ); 2 more
- LUBEL: (embryonic stage 13, RNA in situ); (embryonic stage 14, RNA in situ); 2 more
- mAcon1: (embryonic stage 13, RNA in situ); (embryonic stage 14, RNA in situ); 2 more
- Map205: (embryonic stage 16, RNA in situ); (embryonic stage 15, RNA in situ); 2 more
- Mat89Ba: (embryonic stage 16, RNA in situ); (embryonic stage 13, RNA in situ); 2 more
- mbc (myoblast city): (embryonic stage 15, RNA in situ); (embryonic stage 16, RNA in situ); 2 more
- Mbs: (embryonic stage 14, RNA in situ); (embryonic stage 16, RNA in situ); 2 more
- Mccc2: (embryonic stage 15, RNA in situ); (embryonic stage 13, RNA in situ); 2 more
- mdy: (embryonic stage 16, RNA in situ); (embryonic stage 14, RNA in situ); 2 more
- Mef2 (Myocyte enhancer factor 2): (embryonic stage 17, in situ reporter) PMID:9882489; (embryonic stage 15, in situ reporter) PMID:9882489; 14 more
- mEFG1: (embryonic stage 15, RNA in situ); (embryonic stage 14, RNA in situ); 2 more
- Men: (embryonic stage 14, RNA in situ); (embryonic stage 13, RNA in situ); 2 more
- meso18E: (embryonic stage 15, RNA in situ); (embryonic stage 14, RNA in situ); 2 more
- Met: (wandering third instar larval stage, in situ reporter) PMID:28522854
- Mf: (embryonic stage 14, RNA in situ); (embryonic stage 13, RNA in situ); 2 more
- MFS3: (embryonic stage 15, RNA in situ); (embryonic stage 14, RNA in situ); 3 more
- mge: (embryonic stage 14, RNA in situ); (embryonic stage 16, RNA in situ); 2 more
- Mgstl: (embryonic stage 15, in situ reporter) PMID:12324946; (embryonic stage 16, in situ reporter) PMID:12324946; 3 more
- Mhc: (embryonic stage 17, immunohistochemistry) PMID:12111720; (embryonic stage 16, immunohistochemistry) PMID:12397110; 2 more
- Mhcl: (embryonic stage 16, RNA in situ); (embryonic stage 14, RNA in situ); 3 more
- mib2: (embryonic stage 15, RNA in situ); (embryonic stage 16, RNA in situ); 2 more
- Mical: (embryonic stage 17, immunohistochemistry) PMID:17350233; (embryonic stage 15, immunohistochemistry) PMID:17350233; 2 more
- mir-13b-2: (embryonic stage 13, RNA in situ) PMID:16330759
- mir-92b: (embryonic stage 15, RNA in situ) PMID:22899845; (embryonic stage 16, RNA in situ) PMID:22899845
- Mkp3: (embryonic stage 13, RNA in situ); (embryonic stage 16, RNA in situ); 2 more
- Mlc1: (embryonic stage 13, RNA in situ); (embryonic stage 15, RNA in situ); 2 more
- Mlc2: (embryonic stage 16, in situ reporter) PMID:16740481; (embryonic stage 16, RNA in situ) PMID:16740481; 12 more
- Mlp60A: (embryonic stage 13, RNA in situ); (embryonic stage 15, RNA in situ); 5 more
- Mlp84B: (embryonic stage 16, RNA in situ) PMID:8794860; (embryonic stage 16, immunohistochemistry) PMID:10397768; 1 more
- Mmp1: (embryonic stage 15, RNA in situ); (embryonic stage 14, RNA in situ); 2 more
- Mpcp2: (embryonic stage 13, RNA in situ); (embryonic stage 15, RNA in situ); 2 more
- mRpL12: (embryonic stage 13, RNA in situ); (embryonic stage 16, RNA in situ); 2 more
- mRpL19: (embryonic stage 14, RNA in situ); (embryonic stage 16, RNA in situ); 2 more
- mRpL2: (embryonic stage 14, RNA in situ); (embryonic stage 13, RNA in situ); 2 more
- mRpL23: (embryonic stage 14, RNA in situ); (embryonic stage 15, RNA in situ); 2 more
- mRpL45: (embryonic stage 15, RNA in situ); (embryonic stage 14, RNA in situ); 2 more
- mRpS26: (embryonic stage 13, RNA in situ); (embryonic stage 16, RNA in situ); 2 more
- mRpS30: (embryonic stage 16, RNA in situ); (embryonic stage 15, RNA in situ); 2 more
- mRpS31: (embryonic stage 13, RNA in situ); (embryonic stage 15, RNA in situ); 2 more
- mRpS5: (embryonic stage 14, RNA in situ); (embryonic stage 16, RNA in situ); 2 more
- Mrtf: (embryonic stage 13, RNA in situ); (embryonic stage 15, RNA in situ); 2 more
- msk: (embryonic stage 15, RNA in situ); (embryonic stage 16, RNA in situ); 2 more
- Msp300: (embryonic stage 14, RNA in situ); (embryonic stage 13, RNA in situ); 2 more
- MTF-1: (third instar larval stage, in situ reporter)
- mtg: (embryonic stage 17, immunohistochemistry) PMID:17901219
- Mulk: (embryonic stage 16, RNA in situ); (embryonic stage 13, RNA in situ); 2 more
- mute (muscle wasted): (embryonic stage, immunohistochemistry) PMID:20647374
- Myc: (embryonic stage 13, RNA in situ); (embryonic stage 14, RNA in situ); 2 more
- myo: (embryonic stage 17, northern) PMID:10446278; (embryonic stage 16, northern) PMID:10446278; 1 more
- Naa20A: (embryonic stage 15, RNA in situ); (embryonic stage 16, RNA in situ); 2 more
- Nacalpha: (embryonic stage 14, RNA in situ); (embryonic stage 16, RNA in situ); 3 more
- Nap1: (embryonic stage 16, RNA in situ); (embryonic stage 14, RNA in situ); 2 more
- Naprt: (embryonic stage 15, RNA in situ); (embryonic stage 16, RNA in situ); 2 more
- nau: (embryonic stage 15, RNA in situ); (embryonic stage 16, RNA in situ); 2 more
- nclb: (embryonic stage 15, RNA in situ); (embryonic stage 14, RNA in situ); 2 more
- ND-15: (embryonic stage 15, RNA in situ); (embryonic stage 13, RNA in situ); 2 more
- ND-19: (embryonic stage 15, RNA in situ); (embryonic stage 14, RNA in situ); 2 more
- ND-23: (embryonic stage 15, RNA in situ); (embryonic stage 14, RNA in situ); 2 more
- ND-30: (embryonic stage 16, RNA in situ); (embryonic stage 14, RNA in situ); 2 more
- ND-39: (embryonic stage 16, RNA in situ); (embryonic stage 14, RNA in situ); 2 more
- ND-42: (embryonic stage 14, RNA in situ); (embryonic stage 16, RNA in situ); 2 more
- ND-B14.5B: (embryonic stage 13, RNA in situ); (embryonic stage 14, RNA in situ); 2 more
- ND-SGDH: (embryonic stage 15, RNA in situ); (embryonic stage 14, RNA in situ); 2 more
- Ndg: (embryonic stage 15, RNA in situ); (embryonic stage 16, RNA in situ) PMID:30567930; 3 more
- nemy: (embryonic stage 16, RNA in situ); (embryonic stage 14, RNA in situ); 2 more
- Nep4: (P-stage, in situ reporter) PMID:22583317; (third instar larval stage, in situ reporter) PMID:22583317
- Neurochondrin: (embryonic stage 13, RNA in situ); (embryonic stage 14, RNA in situ); 2 more
- Nhe2: (embryonic stage 15, RNA in situ); (embryonic stage 13, RNA in situ); 2 more
- NHP2: (embryonic stage 14, RNA in situ); (embryonic stage 15, RNA in situ); 2 more
- Nin: (embryonic stage 15, RNA in situ); (embryonic stage 13, RNA in situ); 2 more
- NK7.1: (embryonic stage 14, RNA in situ); (embryonic stage 13, RNA in situ); 2 more
- Nle: (embryonic stage 13, RNA in situ); (embryonic stage 14, RNA in situ); 2 more
- Nlg1: (embryonic stage 14, RNA in situ) PMID:20547130
- Nmd3: (embryonic stage 15, RNA in situ); (embryonic stage 13, RNA in situ); 2 more
- Noc1: (embryonic stage 15, RNA in situ); (embryonic stage 14, RNA in situ); 2 more
- Noc3: (embryonic stage 16, RNA in situ); (embryonic stage 15, RNA in situ); 2 more
- Non3: (embryonic stage 13, RNA in situ); (embryonic stage 14, RNA in situ); 2 more
- Nopp140: (embryonic stage 13, RNA in situ); (embryonic stage 15, RNA in situ); 2 more
- Ns2: (embryonic stage 14, RNA in situ); (embryonic stage 13, RNA in situ); 2 more
- Nt5b: (embryonic stage 13, RNA in situ); (embryonic stage 15, RNA in situ); 2 more
- Nt5c: (embryonic stage 13, RNA in situ); (embryonic stage 16, RNA in situ); 2 more
- nudC: (embryonic stage 14, RNA in situ); (embryonic stage 15, RNA in situ); 2 more
- Obsc: (embryonic stage 16, immunohistochemistry) PMID:22467859; (larval stage, immunohistochemistry) PMID:22467859; 1 more
- Octbeta2R: (third instar larval stage, in situ reporter) PMID:25743690
- Oda: (embryonic stage 16, in situ reporter) PMID:8878684; (embryonic stage 17, in situ reporter) PMID:8878684; 6 more
- Ogdh: (embryonic stage 14, RNA in situ); (embryonic stage 16, RNA in situ); 2 more
- org-1: (embryonic stage 14, RNA in situ); (embryonic stage 13, RNA in situ); 2 more
- orion: (embryonic stage 16, RNA in situ); (embryonic stage 15, RNA in situ); 2 more
- parvin: (embryonic stage 14, immunohistochemistry) PMID:22454516; (embryonic stage 16, immunohistochemistry) PMID:22454516; 2 more
- Pax: (embryonic stage 16, immunohistochemistry) PMID:11520860
- Pdp: (embryonic stage 15, RNA in situ); (embryonic stage 16, RNA in situ); 2 more
- PEK: (embryonic stage 16, RNA in situ); (embryonic stage 13, RNA in situ); 2 more
- Pfdn5 (Prefoldin 5): (embryonic stage 14, RNA in situ); (embryonic stage 15, RNA in situ); 2 more
- Pfk: (embryonic stage 14, RNA in situ); (embryonic stage 16, RNA in situ); 2 more
- Pgi: (embryonic stage 15, RNA in situ); (embryonic stage 13, RNA in situ); 2 more
- Pgk: (embryonic stage 14, RNA in situ); (embryonic stage 16, RNA in situ); 2 more
- Pglym78: (embryonic stage 16, RNA in situ); (embryonic stage 13, RNA in situ); 2 more
- PH4alphaEFB: (embryonic stage 16, RNA in situ); (embryonic stage 15, RNA in situ); 2 more
- Phb1: (embryonic stage 15, RNA in situ); (embryonic stage 16, RNA in situ); 2 more
- PheRS-m: (embryonic stage 16, RNA in situ); (embryonic stage 13, RNA in situ); 2 more
- PIG-B: (embryonic stage 14, RNA in situ); (embryonic stage 15, RNA in situ); 2 more
- pit: (embryonic stage 16, RNA in situ); (embryonic stage 13, RNA in situ); 2 more
- Pka-C1: (embryonic stage, in situ reporter); (wandering third instar larval stage, in situ reporter)
- pod1: (embryonic stage 14, RNA in situ); (embryonic stage 15, RNA in situ); 2 more
- Polr1E: (embryonic stage 15, RNA in situ); (embryonic stage 14, RNA in situ); 2 more
- Polr2E: (embryonic stage 16, RNA in situ); (embryonic stage 13, RNA in situ); 2 more
- prg: (embryonic stage 15, RNA in situ); (embryonic stage 13, RNA in situ); 2 more
- Prosap: (third instar larval stage, immunohistochemistry) PMID:27225771
- Prp40: (embryonic stage 14, RNA in situ); (embryonic stage 16, RNA in situ); 2 more
- ps: (embryonic stage 14, RNA in situ); (embryonic stage 13, RNA in situ); 2 more
- pths: (embryonic stage 16, RNA in situ); (embryonic stage 14, RNA in situ); 2 more
- Ptx1: (embryonic stage 13, RNA in situ); (embryonic stage 16, RNA in situ); 4 more
- PyK: (embryonic stage 13, RNA in situ); (embryonic stage 14, RNA in situ); 2 more
- Rac2: (embryonic stage 14, RNA in situ); (embryonic stage 16, RNA in situ); 2 more
- rau (rau): (embryonic stage 15, RNA in situ); (embryonic stage 13, RNA in situ); 2 more
- regucalcin: (embryonic stage 13, RNA in situ); (embryonic stage 16, RNA in situ); 2 more
- rin: (embryonic stage 17, immunohistochemistry) PMID:23319346; (embryonic stage 16, immunohistochemistry) PMID:23319346
- RnpS1: (embryonic stage 13, RNA in situ); (embryonic stage 14, RNA in situ); 2 more
- Roe1: (embryonic stage 14, RNA in situ); (embryonic stage 13, RNA in situ); 2 more
- rols: (embryonic stage 17, in situ reporter); (embryonic stage 16, RNA in situ); 5 more
- rost: (embryonic stage 16, in situ reporter) PMID:9230076; (embryonic stage 15, in situ reporter) PMID:9230076
- RpL13A: (embryonic stage 16, RNA in situ); (embryonic stage 15, RNA in situ); 2 more
- RpLP0-like: (embryonic stage 16, RNA in situ); (embryonic stage 15, RNA in situ); 2 more
- RpS12: (embryonic stage 15, RNA in situ); (embryonic stage 14, RNA in situ); 2 more
- Rrp5: (embryonic stage 14, RNA in situ); (embryonic stage 13, RNA in situ); 2 more
- RyR: (embryonic stage 15, RNA in situ); (embryonic stage 13, RNA in situ); 2 more
- sals: (embryonic stage 15, RNA in situ); (embryonic stage 13, RNA in situ); 8 more
- sand: (embryonic stage 16, RNA in situ); (embryonic stage 14, RNA in situ); 2 more
- Scgdelta: (embryonic stage, RNA in situ) PMID:15161095
- SclA: (embryonic stage 13, RNA in situ); (embryonic stage 17, RNA in situ) PMID:23970561; 4 more
- SclB (Sarcolamban B): (embryonic stage 16, RNA in situ); (embryonic stage 17, RNA in situ) PMID:23970561; 4 more
- Sclp: (embryonic stage 14, RNA in situ); (embryonic stage 13, RNA in situ); 2 more
- sd (scalloped): (embryonic stage 15, in situ reporter) PMID:18987343; (embryonic stage 16, in situ reporter) PMID:18987343; 3 more
- SdhA: (embryonic stage 15, RNA in situ); (embryonic stage 14, RNA in situ); 2 more
- SdhB: (embryonic stage 15, RNA in situ); (embryonic stage 14, RNA in situ); 2 more
- Sec23: (embryonic stage 16, RNA in situ); (embryonic stage 14, RNA in situ); 2 more
- Septin2: (embryonic stage 16, RNA in situ) PMID:23841016; (embryonic stage 14, RNA in situ) PMID:23841016; 1 more
- SERCA: (third instar larval stage, immunohistochemistry) PMID:22583317; (embryonic stage 14, RNA in situ); 3 more
- Sf3b3: (embryonic stage 13, RNA in situ); (embryonic stage 14, RNA in situ); 2 more
- SH3PX1: (wandering third instar larval stage, in situ reporter) PMID:26567222; (wandering third instar larval stage, immunohistochemistry) PMID:26567222
- sing: (embryonic stage 15, RNA in situ); (embryonic stage 13, RNA in situ); 2 more
- sky: (third instar larval stage, in situ reporter)
- SLIRP1: (embryonic stage 16, RNA in situ); (embryonic stage 15, RNA in situ); 2 more
- slow: (embryonic stage 16, immunohistochemistry) PMID:20110313
- sls: (embryonic stage 13, RNA in situ) PMID:9548712; (embryonic stage 13, RNA in situ); 23 more
- smash: (embryonic stage 17, immunohistochemistry) PMID:29358210
- Smox: (embryonic stage 15, RNA in situ); (embryonic stage 16, RNA in situ); 2 more
- Smyd4-1: (embryonic stage 16, RNA in situ) PMID:26230726
- Smyd4-2 (SET and MYND domain containing, class 4, member 2): (embryonic stage 16, RNA in situ) PMID:26230726; (embryonic stage 16, RNA in situ); 6 more
- Smyd4-3: (embryonic stage 16, RNA in situ) PMID:26230726
- Smyd4-4: (embryonic stage 16, RNA in situ) PMID:26230726
- SmydA-1: (embryonic stage 13, RNA in situ); (embryonic stage 14, RNA in situ); 2 more
- SmydA-2: (embryonic stage 13, RNA in situ); (embryonic stage 15, RNA in situ); 2 more
- sns: (dorsal closure stage, immunohistochemistry) PMID:10859168; (embryonic stage 12, RNA in situ) PMID:10859168; 17 more
- Sobp: (embryonic stage 13, RNA in situ); (embryonic stage 15, RNA in situ); 2 more
- SP1173: (embryonic stage 16, RNA in situ); (embryonic stage 13, RNA in situ); 2 more
- spoon: (embryonic stage 16, RNA in situ); (embryonic stage 14, RNA in situ); 2 more
- sprt: (embryonic stage 14, RNA in situ); (embryonic stage 16, RNA in situ); 2 more
- spz3: (embryonic stage 14, RNA in situ); (embryonic stage 13, RNA in situ); 2 more
- sqa (spaghetti-squash activator): (embryonic stage 15, RNA in situ); (embryonic stage 13, RNA in situ); 2 more
- sqz: (wandering third instar larval stage, in situ reporter)
- srl: (embryonic stage 13, RNA in situ); (embryonic stage 16, RNA in situ); 2 more
- Su(P): (embryonic stage 16, RNA in situ); (embryonic stage 13, RNA in situ); 2 more
- sug: (embryonic stage 13, RNA in situ); (embryonic stage 14, RNA in situ); 2 more
- Sulf1: (embryonic stage 15, RNA in situ); (embryonic stage 14, RNA in situ); 2 more
- Swip-1: (embryonic stage 16, RNA in situ); (embryonic stage 13, RNA in situ) PMID:21896648; 9 more
- Syx18: (third instar larval stage, immunohistochemistry) PMID:17267557
- tant: (embryonic stage 13, RNA in situ); (embryonic stage 16, RNA in situ); 2 more
- tapas (tapas): (embryonic stage 14, RNA in situ); (embryonic stage 16, RNA in situ); 2 more
- tara: (embryonic stage 15, RNA in situ); (embryonic stage 16, RNA in situ); 2 more
- TBPH: (embryonic stage 14, RNA in situ); (embryonic stage 15, RNA in situ); 2 more
- tey: (embryonic stage 16, in situ reporter) PMID:18817735; (embryonic stage 14, in situ reporter) PMID:15366011; 2 more
- TFAM (mitochondrial transcription factor A): (embryonic stage 16, RNA in situ); (embryonic stage 14, RNA in situ); 2 more
- ThrRS: (embryonic stage 16, RNA in situ); (embryonic stage 15, RNA in situ); 2 more
- Tif-IA: (embryonic stage 14, RNA in situ); (embryonic stage 13, RNA in situ); 2 more
- Tm1: (embryonic stage 14, RNA in situ); (embryonic stage 16, RNA in situ) PMID:7556942; 3 more
- Tm2: (embryonic stage 16, RNA in situ); (embryonic stage 15, RNA in situ); 2 more
- tn: (embryonic stage 14, immunohistochemistry) PMID:23071324; (embryonic stage 15, RNA in situ); 19 more
- Tom20: (embryonic stage 13, RNA in situ); (embryonic stage 16, RNA in situ); 2 more
- Tom40: (embryonic stage 14, RNA in situ); (embryonic stage 15, RNA in situ); 2 more
- Tom70: (embryonic stage 15, RNA in situ); (embryonic stage 14, RNA in situ); 2 more
- Tpi: (embryonic stage 14, RNA in situ); (embryonic stage 16, RNA in situ); 2 more
- TpnC73F: (embryonic stage 15, RNA in situ); (embryonic stage 16, RNA in situ); 2 more
- Trap1: (embryonic stage 15, RNA in situ) PMID:10960787
- Treh: (embryonic stage 16, RNA in situ); (embryonic stage 13, RNA in situ); 2 more
- Trl: (embryonic stage 14, RNA in situ); (embryonic stage 13, RNA in situ); 2 more
- Trm7-32: (embryonic stage 15, RNA in situ); (embryonic stage 13, RNA in situ); 2 more
- trn: (embryonic stage 15, immunohistochemistry) PMID:18817735; (embryonic stage 14, immunohistochemistry) PMID:18817735; 4 more
- trol: (embryonic stage 16, RNA in situ); (embryonic stage 15, RNA in situ); 3 more
- Tsp42Eg: (embryonic stage 13, RNA in situ); (embryonic stage 16, RNA in situ); 2 more
- Ttd14: (wandering third instar larval stage, in situ reporter); (embryonic stage 15, RNA in situ); 3 more
- twi: (embryonic stage 12, immunohistochemistry) PMID:3416836; (embryonic stage 14, in situ reporter) PMID:1648449; 2 more
- tx: (embryonic stage 16, RNA in situ); (embryonic stage 15, RNA in situ); 2 more
- UGP (UDP-glucose pyrophosphorylase): (embryonic stage 15, RNA in situ); (embryonic stage 14, RNA in situ); 2 more
- Ugt37D1: (embryonic stage 14, RNA in situ); (embryonic stage 13, RNA in situ); 2 more
- unc-45 (uncoordinated 45): (embryonic stage 13, RNA in situ); (embryonic stage 16, RNA in situ); 2 more
- up: (embryonic stage 13, RNA in situ); (embryonic stage 15, RNA in situ); 2 more
- UQCR-C2: (embryonic stage 13, RNA in situ); (embryonic stage 14, RNA in situ); 2 more
- Usp47: (embryonic stage 13, RNA in situ); (embryonic stage 16, RNA in situ); 2 more
- veil: (embryonic stage 14, RNA in situ); (embryonic stage 16, RNA in situ); 2 more
- vg: (embryonic stage 11, immunohistochemistry) PMID:18987343; (embryonic stage 15, immunohistochemistry) PMID:18987343; 6 more
- vig: (embryonic stage 13, RNA in situ); (embryonic stage 15, RNA in situ); 2 more
- vimar: (embryonic stage 13, RNA in situ); (embryonic stage 15, RNA in situ); 3 more
- Vps24: (embryonic stage 14, RNA in situ); (embryonic stage 13, RNA in situ); 2 more
- Vrp1: (embryonic stage 14, RNA in situ); (embryonic stage 16, RNA in situ); 3 more
- wupA: (embryonic stage 13, RNA in situ); (embryonic stage 16, RNA in situ); 2 more
- yuri: (embryonic stage 15, RNA in situ); (embryonic stage 14, RNA in situ); 2 more
- Zasp52: (embryonic stage 13, RNA in situ); (embryonic stage 16, RNA in situ); 2 more
- zfh1 (Zn finger homeodomain 1): (embryonic stage, RNA in situ) PMID:1680377
- zld: (embryonic stage 16, RNA in situ); (embryonic stage 15, RNA in situ); 2 more

Structure: larval somatic muscle cell
Any muscle cell (FBbt:00005074) that is part of some larval somatic muscle (FBbt:00058297).
Identifier: FBbt:00000464
Synonyms: embryonic/larval skeletal muscle cell; embryonic/larval somatic muscle cell; larval skeletal muscle cell
Parent terms: is a somatic muscle cell; is a larval muscle cell; part of larval somatic muscle
Child terms with annotated genes: anterior spiracle retractor muscle cell (1); embryonic/larval hypodermal muscle cell (119); pharyngeal muscle cell (490); larval cardiac outflow muscle cell (2)
